# squalene monooxygenase activity

Organism: Bos taurus
Source: Gene Ontology annotations
Aspect: molecular function
Evidence codes: IEA electronic annotation

Catalysis of the reaction: H+ + NADPH + O2 + squalene = (S)-2,3-epoxysqualene + H2O + NADP+.

Genes annotated directly (1):
- SQLE (squalene epoxidase): enables, IEA

Identifier: GO:0004506
Synonyms: squalene,NADPH:oxygen oxidoreductase (2,3-epoxidizing) activity
Parent terms: is a oxidoreductase activity, acting on paired donors, with incorporation or reduction of molecular oxygen, reduced flavin or flavoprotein as one donor, and incorporation of one atom of oxygen
